Abnormality of the eye
Homo sapiens, Human Phenotype Ontology gene annotations

Any abnormality of the eye, including location, spacing, and intraocular abnormalities.

Identifier: HP:0000478
Synonyms: Abnormal eye
Parent terms: is a Phenotypic abnormality
Child terms with annotated genes: Abnormal eye morphology (2652); Abnormal eye physiology (2662)
Further genes annotated only to more specific terms: 3098

Genes with this phenotype in their diseases (163):
- ALG1: ALG1-CDG (ORPHA:79327, frequent)
- ALG12: ALG12-CDG (ORPHA:79324, occasional)
- ALG3: ALG3-CDG (ORPHA:79321, frequent)
- ALG8: ALG8-CDG (ORPHA:79325, frequent)
- ALS2 (alsin Rho guanine nucleotide exchange factor ALS2): infantile-onset ascending hereditary spastic paralysis (OMIM:607225)
- ARID1B: 6q25.2q25.3 microdeletion syndrome (ORPHA:251056, frequent)
- ATP8A2: Dysequilibrium syndrome (ORPHA:1766, occasional)
- BCS1L: Björnstad syndrome (ORPHA:123, frequent)
- BEST1: Adult-onset foveomacular vitelliform dystrophy (ORPHA:99000, very frequent)
- BRAF: familial melanoma (OMIM:155600); Cardiofaciocutaneous syndrome (ORPHA:1340, very frequent)
- BRCA1: Fanconi anemia (ORPHA:84, occasional)
- BRCA2 (BRCA2 DNA repair associated): Fanconi anemia (ORPHA:84, occasional)
- BRIP1 (BRCA1 interacting DNA helicase 1): Fanconi anemia (ORPHA:84, occasional)
- BTD: Biotinidase deficiency (ORPHA:79241, occasional)
- BUB1: Mosaic variegated aneuploidy syndrome (ORPHA:1052, frequent)
- BUB1B: Mosaic variegated aneuploidy syndrome (ORPHA:1052, frequent)
- BUB3 (BUB3 mitotic checkpoint protein): Mosaic variegated aneuploidy syndrome (ORPHA:1052, frequent)
- CA8 (carbonic anhydrase 8 (inactive)): Dysequilibrium syndrome (ORPHA:1766, occasional)
- CCND1: Von Hippel-Lindau disease (ORPHA:892, very frequent)
- CDH1: Blepharo-cheilo-odontic syndrome (ORPHA:1997, frequent)
- CDH3: EEM syndrome (ORPHA:1897, frequent)
- CDON: Midline interhemispheric variant of holoprosencephaly (ORPHA:93926, very frequent); Lobar holoprosencephaly (ORPHA:93924, frequent); Alobar holoprosencephaly (ORPHA:93925, very frequent); 1 more
- CEP57: Mosaic variegated aneuploidy syndrome (ORPHA:1052, frequent)
- CHD7: CHARGE syndrome (ORPHA:138, occasional)
- CLEC7A: Chronic mucocutaneous candidiasis (ORPHA:1334, occasional)
- COL17A1: Late-onset junctional epidermolysis bullosa (ORPHA:79406)
- COL2A1: Achondrogenesis type 2 (ORPHA:93296, frequent)
- COL4A5: X-linked Alport syndrome-diffuse leiomyomatosis (ORPHA:1018, frequent)
- COL4A6: X-linked Alport syndrome-diffuse leiomyomatosis (ORPHA:1018, frequent)
- COL7A1: Autosomal recessive generalized dystrophic epidermolysis bullosa, severe form (ORPHA:79408, frequent); Recessive dystrophic epidermolysis bullosa inversa (ORPHA:79409); Localized dystrophic epidermolysis bullosa, pretibial form (ORPHA:79410, occasional); 1 more
- CREBBP: Rubinstein-Taybi syndrome due to CREBBP mutations (ORPHA:353277, frequent)
- CRIPTO: Midline interhemispheric variant of holoprosencephaly (ORPHA:93926, very frequent); Lobar holoprosencephaly (ORPHA:93924, frequent); Alobar holoprosencephaly (ORPHA:93925, very frequent); 1 more
- CRPPA: ISPD-related limb-girdle muscular dystrophy R20 (ORPHA:352479, very rare)
- CTNNB1: Intellectual disability-eye abnormalities-microcephaly-peripheral spasticity syndrome (ORPHA:404473, frequent)
- CTNND1: Blepharo-cheilo-odontic syndrome (ORPHA:1997, frequent)
- DISP1: Midline interhemispheric variant of holoprosencephaly (ORPHA:93926, very frequent); Lobar holoprosencephaly (ORPHA:93924, frequent); Alobar holoprosencephaly (ORPHA:93925, very frequent); 1 more
- DLL1: Midline interhemispheric variant of holoprosencephaly (ORPHA:93926, very frequent); Lobar holoprosencephaly (ORPHA:93924, frequent); Alobar holoprosencephaly (ORPHA:93925, very frequent); 1 more
- DPYD (dihydropyrimidine dehydrogenase): Dihydropyrimidine dehydrogenase deficiency (ORPHA:1675, occasional)
- DYRK1A: DYRK1A-related intellectual disability syndrome due to 21q22.13q22.2 microdeletion (ORPHA:268261, frequent)
- EDN3: Waardenburg-Shah syndrome (ORPHA:897, very frequent)
- EDNRB: Waardenburg-Shah syndrome (ORPHA:897, very frequent)
- EP300: Rubinstein-Taybi syndrome due to EP300 haploinsufficiency (ORPHA:353284, frequent)
- ERCC4: Fanconi anemia (ORPHA:84, occasional)
- FAAP100: Fanconi anemia (ORPHA:84, occasional)
- FANCA: Fanconi anemia (ORPHA:84, occasional)
- FANCB: Fanconi anemia (ORPHA:84, occasional)
- FANCC: Fanconi anemia (ORPHA:84, occasional)
- FANCD2: Fanconi anemia (ORPHA:84, occasional)
- FANCE: Fanconi anemia (ORPHA:84, occasional)
- FANCF: Fanconi anemia (ORPHA:84, occasional)
- FANCG: Fanconi anemia (ORPHA:84, occasional)
- FANCI: Fanconi anemia (ORPHA:84, occasional)
- FANCL: Fanconi anemia (ORPHA:84, occasional)
- FANCM: Fanconi anemia (ORPHA:84, occasional)
- FGF10: Lacrimoauriculodentodigital syndrome (ORPHA:2363, frequent)
- FGF8 (fibroblast growth factor 8): Midline interhemispheric variant of holoprosencephaly (ORPHA:93926, very frequent); Lobar holoprosencephaly (ORPHA:93924, frequent); Alobar holoprosencephaly (ORPHA:93925, very frequent); 1 more
- FGFR1: Lobar holoprosencephaly (ORPHA:93924, frequent); Semilobar holoprosencephaly (ORPHA:220386, very frequent)
- FGFR2: Cutis gyrata-acanthosis nigricans-craniosynostosis syndrome (ORPHA:1555, occasional); Lacrimoauriculodentodigital syndrome (ORPHA:2363, frequent)
- FGFR3: Lacrimoauriculodentodigital syndrome (ORPHA:2363, frequent)
- FKRP: Congenital muscular dystrophy with intellectual disability (ORPHA:370968, occasional)
- FOXA2: Combined pituitary hormone deficiencies, genetic forms (ORPHA:95494, very rare)
- FOXH1: Midline interhemispheric variant of holoprosencephaly (ORPHA:93926, very frequent); Lobar holoprosencephaly (ORPHA:93924, frequent); Alobar holoprosencephaly (ORPHA:93925, very frequent); 1 more
- FOXP1: FOXP1 Syndrome (ORPHA:391372, frequent)
- GAS1 (growth arrest specific 1): Midline interhemispheric variant of holoprosencephaly (ORPHA:93926, very frequent); Lobar holoprosencephaly (ORPHA:93924, frequent); Alobar holoprosencephaly (ORPHA:93925, very frequent); 1 more
- GBA1: Gaucher disease type I (OMIM:230800)
- GJA1: Oculodentodigital dysplasia (ORPHA:2710, frequent)
- GLI2: Midline interhemispheric variant of holoprosencephaly (ORPHA:93926, very frequent); Lobar holoprosencephaly (ORPHA:93924, frequent); Alobar holoprosencephaly (ORPHA:93925, very frequent); 2 more
- GMPPB: Congenital muscular dystrophy with intellectual disability (ORPHA:370968, occasional)
- GORAB: Geroderma osteodysplastica (ORPHA:2078, occasional)
- GSN (gelsolin): AGel amyloidosis (ORPHA:85448, very frequent)
- HESX1: Combined pituitary hormone deficiencies, genetic forms (ORPHA:95494, very rare)
- HRAS (HRas proto-oncogene, GTPase): Linear nevus sebaceus syndrome (ORPHA:2612, frequent)
- IL17F: Chronic mucocutaneous candidiasis (ORPHA:1334, occasional)
- IL17RA: Chronic mucocutaneous candidiasis (ORPHA:1334, occasional)
- IL17RC: Chronic mucocutaneous candidiasis (ORPHA:1334, occasional)
- IMPG1: Adult-onset foveomacular vitelliform dystrophy (ORPHA:99000, very frequent)
- IMPG2: Adult-onset foveomacular vitelliform dystrophy (ORPHA:99000, very frequent)
- KIF11: Microcephaly-chorioretinopathy-lymphedema syndrome (ORPHA:2526, very frequent)
- KRAS: Linear nevus sebaceus syndrome (ORPHA:2612, frequent); Cardiofaciocutaneous syndrome (ORPHA:1340, very frequent)
- KRT5: Epidermolysis bullosa simplex with circinate migratory erythema (ORPHA:158681)
- LARGE1: Congenital muscular dystrophy with intellectual disability (ORPHA:370968, occasional)
- LHX4: Combined pituitary hormone deficiencies, genetic forms (ORPHA:95494, very rare)
- LIFR: Stüve-Wiedemann syndrome (ORPHA:3206, very frequent)
- LMX1B: Nail-patella syndrome (ORPHA:2614, occasional)
- MAB21L1: Cerebello-oculo-facio-genital syndrome (ORPHA:495875, frequent)
- MAD2L2: Fanconi anemia (ORPHA:84, occasional)
- MAGEL2: Schaaf-Yang syndrome (ORPHA:398069, frequent)
- MAP2K1: Cardiofaciocutaneous syndrome (ORPHA:1340, very frequent)
- MAP2K2: Cardiofaciocutaneous syndrome (ORPHA:1340, very frequent)
- MITF (melanocyte inducing transcription factor): Waardenburg-Shah syndrome (ORPHA:897, very frequent)
- MMP1: Autosomal recessive generalized dystrophic epidermolysis bullosa, severe form (ORPHA:79408, frequent)
- MTHFR: Homocystinuria due to methylene tetrahydrofolate reductase deficiency (ORPHA:395, very rare)
- MTM1: X-linked centronuclear myopathy (ORPHA:596, frequent)
- MTRR: Methylcobalamin deficiency type cblE (ORPHA:2169, frequent)
- NEB: nemaline myopathy 2 (OMIM:256030)
- NF2: Full NF2-related schwannomatosis (ORPHA:637, frequent)
- NODAL: Midline interhemispheric variant of holoprosencephaly (ORPHA:93926, very frequent); Lobar holoprosencephaly (ORPHA:93924, frequent); Alobar holoprosencephaly (ORPHA:93925, very frequent); 1 more
- NOTCH3: Infantile myofibromatosis (ORPHA:2591, occasional)
- NRAS: Linear nevus sebaceus syndrome (ORPHA:2612, frequent)
- OTX2: Agnathia-holoprosencephaly-situs inversus syndrome (ORPHA:990, very frequent); Combined pituitary hormone deficiencies, genetic forms (ORPHA:95494, very rare)
- PALB2 (partner and localizer of BRCA2): Fanconi anemia (ORPHA:84, occasional)
- PAX3: Waardenburg syndrome type 1 (ORPHA:894, very frequent)
- PAX6: Foveal hypoplasia-presenile cataract syndrome (ORPHA:2253, very frequent)
- PDGFRB (platelet derived growth factor receptor beta): Infantile myofibromatosis (ORPHA:2591, occasional)
- PEX7: Adult Refsum disease (ORPHA:773, very frequent)
- PHYH (phytanoyl-CoA 2-hydroxylase): Adult Refsum disease (ORPHA:773, very frequent)
- PLCH1: Alobar holoprosencephaly (ORPHA:93925, very frequent)
- PLEC: PLEC-related intermediate epidermolysis bullosa simplex without extracutaneous involvement (ORPHA:79401)
- PLG: Hypoplasminogenemia (ORPHA:722, very frequent)
- PNPLA2: Primary triglyceride deposit cardiomyovasculopathy (ORPHA:565612, very rare)
- POLG: Alpers-Huttenlocher syndrome (ORPHA:726, frequent)
- POLR1A: Burn-McKeown syndrome (ORPHA:1200, occasional)
- POMT1 (protein O-mannosyltransferase 1): Congenital muscular dystrophy with intellectual disability (ORPHA:370968, occasional)
- POMT2 (protein O-mannosyltransferase 2): Congenital muscular dystrophy with intellectual disability (ORPHA:370968, occasional)
- POU1F1: Combined pituitary hormone deficiencies, genetic forms (ORPHA:95494, very rare)
- PPP2R1A: Houge-Janssens syndrome type 2 (ORPHA:457284, occasional)
- PPP2R5D: Houge-Janssens syndrome type 1 (ORPHA:457279, frequent)
- PROC: thrombophilia due to protein C deficiency, autosomal dominant (OMIM:176860)
- PROP1: Combined pituitary hormone deficiencies, genetic forms (ORPHA:95494, very rare)
- PRPH2: Adult-onset foveomacular vitelliform dystrophy (ORPHA:99000, very frequent)
- PRPS1: Mild phosphoribosylpyrophosphate synthetase superactivity (ORPHA:411536)
- PRRX1: agnathia-otocephaly complex (OMIM:202650); Agnathia-holoprosencephaly-situs inversus syndrome (ORPHA:990, very frequent)
- PTCH1: Midline interhemispheric variant of holoprosencephaly (ORPHA:93926, very frequent); Lobar holoprosencephaly (ORPHA:93924, frequent); Alobar holoprosencephaly (ORPHA:93925, very frequent); 1 more
- PYCR1: Geroderma osteodysplastica (ORPHA:2078, occasional)
- RAD51: Fanconi anemia (ORPHA:84, occasional)
- RAD51C: Fanconi anemia (ORPHA:84, occasional)
- RAI1: Smith-Magenis syndrome (OMIM:182290, frequent)
- RERE: RERE-related neurodevelopmental syndrome (ORPHA:494344, frequent)
- RFWD3: Fanconi anemia (ORPHA:84, occasional)
- SATB2: SATB2-associated syndrome due to a chromosomal rearrangement (ORPHA:251028, occasional)
- SDHA (succinate dehydrogenase complex flavoprotein subunit A): Isolated succinate-CoQ reductase deficiency (ORPHA:3208, frequent)
- SDHAF1: Isolated succinate-CoQ reductase deficiency (ORPHA:3208, frequent)
- SDHB: Isolated succinate-CoQ reductase deficiency (ORPHA:3208, frequent)
- SDHD: Isolated succinate-CoQ reductase deficiency (ORPHA:3208, frequent)
- SEMA3E: CHARGE syndrome (ORPHA:138, occasional)
- SHH: Midline interhemispheric variant of holoprosencephaly (ORPHA:93926, very frequent); Lobar holoprosencephaly (ORPHA:93924, frequent); Alobar holoprosencephaly (ORPHA:93925, very frequent); 1 more
- SIM1 (SIM bHLH transcription factor 1): 6q16 microdeletion syndrome (ORPHA:171829, occasional)
- SIX3: Midline interhemispheric variant of holoprosencephaly (ORPHA:93926, very frequent); Lobar holoprosencephaly (ORPHA:93924, frequent); Alobar holoprosencephaly (ORPHA:93925, very frequent); 1 more
- SLC25A24: Gorlin-Chaudhry-Moss syndrome (ORPHA:2095, very frequent)
- SLC35A2: SLC35A2-CDG (ORPHA:356961, frequent)
- SLC36A2: iminoglycinuria (OMIM:242600)
- SLX4: Fanconi anemia (ORPHA:84, occasional)
- SMC1A (structural maintenance of chromosomes 1A): Semilobar holoprosencephaly (ORPHA:220386, very frequent)
- SNAP29: CEDNIK syndrome (ORPHA:66631, occasional)
- SOX10: Waardenburg-Shah syndrome (ORPHA:897, very frequent)
- SPTBN1: developmental delay, impaired speech, and behavioral abnormalities (OMIM:619475, 1/29)
- STAG2 (STAG2 cohesin complex component): Alobar holoprosencephaly (ORPHA:93925, very frequent); Semilobar holoprosencephaly (ORPHA:220386, very frequent)
- STIL (STIL centriolar assembly protein): Midline interhemispheric variant of holoprosencephaly (ORPHA:93926, very frequent); Lobar holoprosencephaly (ORPHA:93924, frequent); Alobar holoprosencephaly (ORPHA:93925, very frequent); 1 more
- STK11 (serine/threonine kinase 11): familial melanoma (OMIM:155600)
- TGIF1 (TGFB induced factor homeobox 1): Midline interhemispheric variant of holoprosencephaly (ORPHA:93926, very frequent); Lobar holoprosencephaly (ORPHA:93924, frequent); Alobar holoprosencephaly (ORPHA:93925, very frequent); 1 more
- TRAF3IP2 (TRAF3 interacting protein 2): Chronic mucocutaneous candidiasis (ORPHA:1334, occasional)
- TRIP13: Mosaic variegated aneuploidy syndrome (ORPHA:1052, frequent)
- TUBB2B (tubulin beta 2B class IIb): Dysequilibrium syndrome (ORPHA:1766, occasional); complex cortical dysplasia with other brain malformations 7 (OMIM:610031)
- TXNL4A: Burn-McKeown syndrome (ORPHA:1200, occasional)
- UBE2T: Fanconi anemia (ORPHA:84, occasional)
- USP9X: X-linked female restricted facial dysmorphism-short stature-choanal atresia-intellectual disability (ORPHA:480880, frequent)
- VHL (von Hippel-Lindau tumor suppressor): Von Hippel-Lindau disease (ORPHA:892, very frequent)
- VLDLR: Dysequilibrium syndrome (ORPHA:1766, occasional)
- WDR81: Dysequilibrium syndrome (ORPHA:1766, occasional)
- WNT10A: Schopf-Schulz-Passarge syndrome (OMIM:224750)
- XRCC2 (X-ray repair cross complementing 2): Fanconi anemia (ORPHA:84, occasional)
- ZEB2: Mowat-Wilson syndrome due to a ZEB2 point mutation (ORPHA:261552, occasional)
- ZIC2: Midline interhemispheric variant of holoprosencephaly (ORPHA:93926, very frequent); Lobar holoprosencephaly (ORPHA:93924, frequent); Alobar holoprosencephaly (ORPHA:93925, very frequent); 1 more

Genes in whose patients this phenotype was looked for and not seen (3):
- HOXC13 (homeobox C13): ectodermal dysplasia 9, hair/nail type (OMIM:614931, 0/3)
- PKHD1L1 (PKHD1 like 1): autosomal recessive nonsyndromic hearing loss 124 (OMIM:620794, 0/1)
- COL11A2 : otospondylomegaepiphyseal dysplasia, autosomal dominant (OMIM:184840, 0/3)
